monodermal teratoma
Homo sapiens, Harmonizome dataset DISEASES Text-mining Gene-Disease Association Evidence Scores

Set type: disease
Association: gene-disease associations from automated text-mining of biomedical literature
Measurement: association by text-mining

Genes (25):
- TG (thyroglobulin)
- NKX2-1 (NK2 homeobox 1)
- CALB2 (calbindin 2)
- RET (ret proto-oncogene)
- TSHR (thyroid stimulating hormone receptor)
- POU5F1 (POU class 5 homeobox 1)
- SALL4 (spalt like transcription factor 4)
- KRT7 (keratin 7)
- AFP (alpha fetoprotein)
- LGALS3 (galectin 3)
- KRT20 (keratin 20)
- SLC26A4 (solute carrier family 26 member 4)
- CHGA (chromogranin A)
- PYY (peptide YY)
- CALCA (calcitonin related polypeptide alpha)
- GPC3 (glypican 3)
- SYP (synaptophysin)
- HRAS (HRas proto-oncogene, GTPase)
- PTPN22 (protein tyrosine phosphatase non-receptor type 22)
- CDX2 (caudal type homeobox 2)
- KRT5 (keratin 5)
- KRT19 (keratin 19)
- NRAS (NRAS proto-oncogene, GTPase)
- MUC2 (mucin 2, oligomeric mucus/gel-forming)
- KRAS (KRas proto-oncogene, GTPase)
